Disease: Experimental Liver Cirrhosis (part 2 of 2)
Species: Mus musculus
Database: Rat Genome Database disease ontology annotations
Description: Experimentally induced chronic injuries to the parenchymal cells in the liver to achieve a model for LIVER CIRRHOSIS.
Identifier: DOID:9001573
Synonyms: Experimental Hepatic Cirrhosis; Experimental Hepatic Fibrosis; Experimental Liver Cirrhoses
Parent terms: is a liver cirrhosis
Evidence codes: EXP inferred from experiment; IDA direct assay; IEP expression pattern; IGI genetic interaction; IMP mutant phenotype; ISO sequence orthology

Genes annotated directly, continued:
- Itgb2: ISO from CTD PMID:25380136
- Itgb3: ISO from CTD PMID:25380136
- Itgb6: ISO from CTD PMID:18221819; ISO PMID:18538673
- Ivd: ISO from CTD PMID:25380136
- Iyd: ISO from CTD PMID:25380136
- Jak2: IDA PMID:24619965; ISO from CTD PMID:25380136
- Jdp2: ISO from CTD PMID:25380136
- Kank1: ISO from CTD PMID:25380136
- Kcnj8: ISO from CTD PMID:25380136
- Kcnn4: ISO PMID:27354175 | exacerbates, IMP PMID:27354175
- Klf6: ISO from CTD PMID:25380136
- Kmo: ISO from CTD PMID:25380136
- Kng1: ISO from CTD PMID:18054572
- Krt18 (keratin 18): ISO from CTD PMID:15999547; ISO PMID:21138630
- Krt19: ISO from CTD PMID:25380136
- Krt8: ISO from CTD PMID:17072980
- Ktn1: ISO from CTD PMID:25380136
- Kynu: ISO from CTD PMID:25380136
- L3hypdh: ISO from CTD PMID:25380136
- Laptm5 (lysosomal-associated protein transmembrane 5): ISO from CTD PMID:25380136
- Lbh: ISO from CTD PMID:25380136
- Lbp: ISO from CTD PMID:17072980
- Lcn2: ISO from CTD PMID:17072980
- Lcp1: ISO from CTD PMID:25380136
- Lcp2: ISO from CTD PMID:25380136
- Ldhb: ISO from CTD PMID:25380136
- Lefty2: ameliorates, IEP PMID:34887753
- Lep: ISO from CTD PMID:12586293; ISO PMID:20509998 | disease progression, IMP PMID:19065677
- Lepr (leptin receptor): ISO PMID:23886859
- Lgals1: ISO from CTD PMID:25380136
- Lgals2: ISO from CTD PMID:25380136
- Lgals3: IMP PMID:16549783; ISO PMID:12646584; ISO from CTD PMID:16549783
- Lgalsl: ISO from CTD PMID:25380136
- Lgmn: ISO from CTD PMID:25380136
- Lhfpl6: ISO from CTD PMID:25380136
- Limk2: ISO from CTD PMID:25380136
- Lin7a: ISO from CTD PMID:25380136
- Lmo2: ISO from CTD PMID:25380136
- Lox: ISO from CTD PMID:25380136
- Loxl2: ISO from CTD PMID:25380136
- Lpl: ISO from CTD PMID:25380136
- Lpxn: ISO from CTD PMID:25380136
- Lrat (lecithin-retinol acyltransferase (phosphatidylcholine-retinol-O-acyltransferase)): ISO from CTD PMID:25380136
- Lrp6: IMP PMID:18006602
- Lrrc28: ISO from CTD PMID:25380136
- Lrrfip1 (leucine rich repeat (in FLII) interacting protein 1): ISO from CTD PMID:25380136
- Lta4h: ISO from CTD PMID:25380136
- Ltb: ISO from CTD PMID:25380136
- Ltbp1: ISO from CTD PMID:25380136
- Lum (lumican): ISO from CTD PMID:25380136
- Lurap1l: ISO from CTD PMID:25380136
- Ly86: ISO from CTD PMID:25380136
- Ly96 (lymphocyte antigen 96): ISO from CTD PMID:25380136
- Magee1: ISO from CTD PMID:25380136
- Malat1: ISO from CTD PMID:26435214
- Map1lc3a: ISO from CTD PMID:25380136
- Map3k8: ISO from CTD PMID:25380136
- Mapk1 (mitogen-activated protein kinase 1): treatment, ISO PMID:27396351
- Mapk3: treatment, ISO PMID:27396351
- Mas1: ISO PMID:19793108
- Mdh1: ISO from CTD PMID:25380136
- Meox2: ISO from CTD PMID:25380136
- Met: ISO PMID:16958060
- Metrnl: ISO from CTD PMID:25380136
- Mfap4: ISO from CTD PMID:25380136
- Mfn2: ISO PMID:25369251 | treatment, ISO PMID:26882442
- Mgat5: ISO from CTD PMID:23798564
- Mgmt: ISO from CTD PMID:25380136
- Mgp: ISO from CTD PMID:25380136
- Mid1ip1: ISO from CTD PMID:25380136
- Mif: ISO PMID:14706927
- Mindy3: ISO from CTD PMID:25380136
- Mir122: treatment, IMP PMID:28987423
- Mir152: ISO PMID:31258681 | treatment, IDA PMID:26257392
- Mir17: treatment, ISO PMID:28177765
- Mir182: ISO PMID:29323718
- Mir223: IEP PMID:28646120; IEP PMID:32003753; IMP PMID:31295147
- Mir30a: treatment, ISO PMID:29587268
- Mis12 (MIS12 kinetochore complex component): ISO from CTD PMID:25380136
- Mki67 (antigen identified by monoclonal antibody Ki 67): ISO from CTD PMID:25380136
- Mme: ISO from CTD PMID:16085334
- Mmp13: ISO from CTD PMID:17404313 | treatment, ISO PMID:10623612
- Mmp15: ISO from CTD PMID:25380136
- Mmp1b: ISO from CTD PMID:12557150
- Mmp2: ISO from CTD PMID:15095483
- Mmp3: ISO PMID:17094476
- Mmp8 (matrix metallopeptidase 8): ISO from CTD PMID:15057751
- Mmp9: ISO from CTD PMID:15095483
- Mob3a: ISO from CTD PMID:25380136
- Mro: ISO from CTD PMID:25380136
- Msn: ISO from CTD PMID:25380136
- mt-Cytb: ISO PMID:2836123
- Mt2: ISO from CTD PMID:25380136
- Mtmr7: ISO from CTD PMID:25380136
- Mtor (mechanistic target of rapamycin kinase): treatment, ISO PMID:25454463
- Mvp: ISO from CTD PMID:25380136
- Myadm: ISO from CTD PMID:25380136
- Myc: ISO from CTD PMID:25380136
- Myl9: ISO from CTD PMID:25380136
- Myo1c: ISO from CTD PMID:25380136
- Myo1f: ISO from CTD PMID:25380136
- Myo5a: ISO from CTD PMID:25380136
- Myoc: ISO from CTD PMID:25380136
- Nagk: ISO from CTD PMID:25380136
- Nap1l5: ISO from CTD PMID:25380136
- Nat8: ISO from CTD PMID:25380136
- Nbea: ISO from CTD PMID:25380136
- Nckap1l: ISO from CTD PMID:25380136
- Ncor2 (nuclear receptor co-repressor 2): ISO from CTD PMID:25380136
- Ndrg1: ISO from CTD PMID:25380136
- Ndrg2: ISO from CTD PMID:25380136
- Nectin2: ISO from CTD PMID:25380136
- Nek6 (NIMA (never in mitosis gene a)-related expressed kinase 6): ISO from CTD PMID:25380136
- Nfe2l2: ISO from CTD PMID:23341968
- Nfkbia: ISO from CTD PMID:26806094
- Nfkbie: ISO from CTD PMID:25380136
- Nfkbiz: ISO from CTD PMID:25380136
- Nhsl3 (NHS like 3): ISO from CTD PMID:25380136
- Nid1 (nidogen 1): ISO from CTD PMID:25380136
- Nid2: ISO from CTD PMID:25380136
- Nipal2: ISO from CTD PMID:25380136
- Nlrc5: ISO from CTD PMID:26806094
- Nmi: ISO from CTD PMID:25380136
- Noct: ISO from CTD PMID:25380136
- Nos2: ISO PMID:10353629; ISO PMID:10784593; ISO from CTD PMID:18380797
- Nos3: ISO PMID:17481668; ISO PMID:17918268; ISO from CTD PMID:18555214
- Nox4: ISO from CTD PMID:25380136
- Npas2: ISO from CTD PMID:25380136
- Npdc1: ISO from CTD PMID:25380136
- Nqo2: ISO from CTD PMID:25380136
- Nr0b2: ISO from CTD PMID:17072980
- Nr1h4: ISO PMID:24259407 | treatment, ISO PMID:15980055; ISO PMID:27993716
- Nrep: ISO from CTD PMID:25380136
- Nrg1: ISO from CTD PMID:25380136
- Nrros: ISO from CTD PMID:25380136
- Nsmf: ISO from CTD PMID:25380136
- Nt5e (5' nucleotidase, ecto): ISO from CTD PMID:18263696
- Nudt16: ISO from CTD PMID:25380136
- Nupr1: ISO from CTD PMID:25380136
- Oat: ISO from CTD PMID:25380136
- Ogg1: treatment, ISO PMID:23053977
- Olfml2b: ISO from CTD PMID:25380136
- Olfml3: ISO from CTD PMID:25380136
- Or51e2: ISO from CTD PMID:25380136
- Osgin1 (oxidative stress induced growth inhibitor 1): ISO from CTD PMID:25380136
- Osm: ISO from CTD PMID:17640959
- Otc: ISO from CTD PMID:25380136; ISO PMID:7865721
- Otub2 (OTU domain, ubiquitin aldehyde binding 2): ISO from CTD PMID:25380136
- Otulinl: ISO from CTD PMID:25380136
- P2rx7: ISO from CTD PMID:37802476
- Palmd: ISO from CTD PMID:25380136
- Pamr1: ISO from CTD PMID:25380136
- Paqr9: ISO from CTD PMID:25380136
- Pck1: ISO from CTD PMID:17072980
- Pck2: ISO from CTD PMID:25380136
- Pcx: ISO from CTD PMID:17072980
- Pdgfa: ISO from CTD PMID:25380136
- Pdgfra (platelet derived growth factor receptor, alpha polypeptide): ISO from CTD PMID:25380136 | treatment, ISO PMID:17382907
- Pdgfrb: ISO PMID:15077122; ISO from CTD PMID:15623374 | treatment, ISO PMID:18466260
- Pdxk: ISO PMID:3225873
- Pdzrn3: ISO from CTD PMID:25380136
- Pea15a: EXP from CTD PMID:25380136
- Pfkp: ISO from CTD PMID:25380136
- Pfn1: ISO from CTD PMID:25380136
- Pgf: IMP PMID:21520176 | disease progression, ISO PMID:17935226
- Pkd2: ISO from CTD PMID:25380136
- Pklr: ISO from CTD PMID:25380136
- Pla2g12a: ISO from CTD PMID:25380136
- Pla2g4a: ISO PMID:17459512; ISO from CTD PMID:25380136
- Plac8: ISO from CTD PMID:25380136
- Plat: ISO PMID:20035854; ISO from CTD PMID:25380136
- Plau: ISO PMID:16958060; ISO PMID:20035854; ISO from CTD PMID:25380136 | treatment, ISO PMID:23018346
- Pld4: ISO from CTD PMID:25380136
- Plek: ISO from CTD PMID:25380136
- Plekhb1 (pleckstrin homology domain containing B1): ISO from CTD PMID:25380136
- Plekhh1: ISO from CTD PMID:25380136
- Plg: ISO from CTD PMID:14716496
- Plin2: ISO from CTD PMID:25380136
- Plin3: ISO from CTD PMID:25380136
- Plod2: ISO from CTD PMID:25380136
- Plpp2 (phospholipid phosphatase 2): ISO from CTD PMID:25380136
- Plscr1 (phospholipid scramblase 1): ISO from CTD PMID:25380136
- Plscr2: ISO from CTD PMID:25380136
- Pltp: ISO from CTD PMID:25380136
- Pmepa1: ISO from CTD PMID:25380136
- Pomc: ISO from CTD PMID:16508911
- Pparg: ISO PMID:18594976 | treatment, ISO PMID:22529699
- Ppp1r18: ISO from CTD PMID:25380136
- Ppp1r3b: ISO from CTD PMID:25380136
- Ppp1r3c: ISO from CTD PMID:25380136
- Praf2: ISO from CTD PMID:25380136
- Prkcb: ISO from CTD PMID:25380136
- Prkcd (protein kinase C, delta): ISO from CTD PMID:25380136
- Prkn: treatment, ISO PMID:26882442
- Prlr: ISO from CTD PMID:25380136
- Prnp: ISO from CTD PMID:25380136
- Procr: ISO from CTD PMID:25380136
- Prodh: ISO from CTD PMID:25380136
- Prodh2: ISO from CTD PMID:25380136
- Pros1: ISO PMID:16995903
- Prr13: ISO from CTD PMID:25380136
- Prtg: ISO from CTD PMID:25380136
- Prune2: ISO from CTD PMID:25380136
- Psmb10: ISO from CTD PMID:25380136
- Psmb8: ISO from CTD PMID:25380136
- Psmb9: ISO from CTD PMID:25380136
- Psme2: ISO from CTD PMID:25380136
- Pstpip1: ISO from CTD PMID:25380136
- Ptafr: ISO from CTD PMID:25380136
- Pter: ISO from CTD PMID:25380136
- Ptger2: ISO from CTD PMID:25380136
- Ptgs1: ISO from CTD PMID:25380136
- Ptgs2 (prostaglandin-endoperoxide synthase 2): ISO from CTD PMID:17565644
- Ptk2: ISO PMID:15378782
- Ptn: ISO from CTD PMID:25380136
- Ptpn1: ISO from CTD PMID:26739621
- Ptpn18: ISO from CTD PMID:25380136
- Ptprc: ISO from CTD PMID:25380136
- Ptprd: ISO from CTD PMID:25380136
- Ptpro: ISO from CTD PMID:25380136
- Ptrh1: ISO from CTD PMID:25380136
- Ptrhd1: ISO from CTD PMID:25380136
- Pxdn (peroxidasin): ISO from CTD PMID:25380136
- Pycard: ISO from CTD PMID:25380136
- Pycr1: ISO from CTD PMID:25380136
- R3hdm2: ISO from CTD PMID:25380136
- Rab30: ISO from CTD PMID:25380136
- Rab31: ISO from CTD PMID:25380136
- Rab32: ISO from CTD PMID:25380136
- Rab40b: ISO from CTD PMID:25380136
- Rab8b: ISO from CTD PMID:25380136
- Rabgap1l: ISO from CTD PMID:25380136
- Rac2: ISO from CTD PMID:25380136
- Ramp1: ISO from CTD PMID:25380136
- Ramp2: ISO PMID:16713642
- Rarres1: ISO from CTD PMID:25380136
- Rassf4: ISO from CTD PMID:25380136
- Rbl2: ISO from CTD PMID:25380136
- Rbm3: ISO from CTD PMID:25380136
- Rbp4: ISO PMID:17337499
- Rcn1: ISO from CTD PMID:25380136
- Rcn2 (reticulocalbin 2): ISO from CTD PMID:25380136
- Rcsd1: ISO from CTD PMID:25380136
- Rdh10: ISO from CTD PMID:25380136
- Rdh13: ISO from CTD PMID:27865848
- Reck: ISO from CTD PMID:25380136
- Reep5: ISO from CTD PMID:25380136
- Rela (Rela proto-oncogene, NFKB subunit): ISO from CTD PMID:26806094
- Rell1: ISO from CTD PMID:25380136
- Reln: ISO PMID:18449964
- Rgn: ISO from CTD PMID:17072980
- Rgs10: ISO from CTD PMID:25380136
- Rgs2: ISO from CTD PMID:25380136
- Rgs3: ISO from CTD PMID:25380136
- Rgs5: ISO from CTD PMID:25380136
- Rhoa (ras homolog family member A): ISO PMID:17596891
- Rhoq: ISO from CTD PMID:25380136
- Rida: treatment, ISO PMID:23075396
- Rit1: ISO from CTD PMID:25380136
- Rmdn2 (regulator of microtubule dynamics 2): ISO from CTD PMID:25380136
- Rmnd5b: ISO from CTD PMID:25380136
- Rnase4: ISO from CTD PMID:17072980
- Rnasel: ISO from CTD PMID:25380136
- Rnf39: ISO from CTD PMID:25380136
- Robo2 (roundabout guidance receptor 2): ISO from CTD PMID:25380136
- Rph3al: ISO from CTD PMID:17072980
- Rsrp1: ISO from CTD PMID:25380136
- Rtn4: ISO from CTD PMID:25380136
- Rtp3: ISO from CTD PMID:25380136
- Rxra: ISO PMID:15566521
- S100a10: ISO from CTD PMID:25380136
- S100a11: ISO from CTD PMID:25380136
- S100a6: ISO from CTD PMID:25380136
- S100a9: ISO from CTD PMID:25380136
- S1pr1 (sphingosine-1-phosphate receptor 1): ISO from CTD PMID:25380136
- Samd11: ISO from CTD PMID:25380136
- Sash3: ISO from CTD PMID:25380136
- Scd2: EXP from CTD PMID:25380136
- Sdr42e1: ISO from CTD PMID:25380136
- Sds: ISO from CTD PMID:25380136
- Sectm1b: EXP from CTD PMID:25380136
- Selenbp2: EXP from CTD PMID:15650968
- Selenom: ISO from CTD PMID:25380136
- Selenop: ISO from CTD PMID:25380136
- Selenow: ISO from CTD PMID:25380136
- Selp: ISO PMID:19333758
- Sema6d: ISO from CTD PMID:25380136
- Senp2 (SUMO/sentrin specific peptidase 2): ISO from CTD PMID:29535048
- Serpina3k: EXP from CTD PMID:15650968
- Serpina3m (serine (or cysteine) peptidase inhibitor, clade A, member 3M): EXP from CTD PMID:25380136
- Serpina4-ps1 (serine (or cysteine) peptidase inhibitor, clade A, member 4, pseudogene 1): ISO from CTD PMID:25380136
- Serpina6: ISO from CTD PMID:25380136
- Serpina7: ISO from CTD PMID:25380136
- Serpinb9: ISO from CTD PMID:25380136
- Serpinc1: treatment, ISO PMID:16124052
- Serpinh1: ISO from CTD PMID:18376398
- Sez6 (seizure related gene 6): ISO from CTD PMID:25380136
- Sgcb: ISO from CTD PMID:25380136
- Sgk2: ISO from CTD PMID:25380136
- Sh3bgrl3: ISO from CTD PMID:25380136
- Shcbp1: ISO from CTD PMID:25380136
- Shisa3 (shisa family member 3): ISO from CTD PMID:25380136
- Siglecf: ISO from CTD PMID:25380136
- Sirt1: ISO from CTD PMID:26435214
- Skap2: ISO from CTD PMID:25380136
- Skil: ISO PMID:19189315
- Sla: ISO from CTD PMID:25380136
- Slamf9: ISO from CTD PMID:25380136
- Slc10a1: ISO from CTD PMID:17072980
- Slc12a3: ISO PMID:15956070
- Slc15a3: ISO from CTD PMID:25380136
- Slc17a1: ISO from CTD PMID:17072980
- Slc17a2: ISO from CTD PMID:25380136
- Slc19a2 (solute carrier family 19 (thiamine transporter), member 2): ISO from CTD PMID:25380136
- Slc20a1: ISO from CTD PMID:25380136
- Slc22a23: ISO from CTD PMID:25380136
- Slc22a30: EXP from CTD PMID:25380136
- Slc22a8 (solute carrier family 22 (organic anion transporter), member 8): ISO from CTD PMID:25380136
- Slc23a1: ISO from CTD PMID:25380136
- Slc25a13: ISO from CTD PMID:25380136
- Slc25a24: ISO from CTD PMID:25380136
- Slc25a30: ISO from CTD PMID:25380136
- Slc25a4: ISO from CTD PMID:25380136
- Slc37a4: ISO from CTD PMID:17072980
- Slc39a6: ISO from CTD PMID:25380136
- Slc39a8: ISO from CTD PMID:25380136
- Slc43a2: ISO from CTD PMID:25380136
- Slc44a2: ISO from CTD PMID:25380136
- Slc46a1: ISO from CTD PMID:25380136
- Slc4a4 (solute carrier family 4 (anion exchanger), member 4): ISO from CTD PMID:25380136
- Slc66a3: ISO from CTD PMID:25380136
- Slc7a1: ISO from CTD PMID:25380136
- Slfn2: EXP from CTD PMID:25380136
- Smad1: ISO PMID:16447265
- Smad2 (SMAD family member 2): ISO from CTD PMID:16570350
- Smad3 (SMAD family member 3): treatment, ISO PMID:25691930; ISO PMID:30346985
- Smad4: ISO from CTD PMID:16570350 | treatment, ISO PMID:19824107
- Smarcc1: ISO from CTD PMID:25380136
- Smc2: ISO from CTD PMID:25380136
- Smc5: ISO from CTD PMID:25380136
- Smoc1: ISO from CTD PMID:25380136
- Smoc2: ISO from CTD PMID:25380136
- Snap23: ISO from CTD PMID:25380136
- Snap29 (synaptosomal-associated protein 29): ISO from CTD PMID:25380136
- Snx7: ISO from CTD PMID:25380136
- Soat1 (sterol O-acyltransferase 1): ISO from CTD PMID:25380136
- Socs1: ISO from CTD PMID:15197228
- Socs2: ISO from CTD PMID:25380136
- Sox4: ISO from CTD PMID:25380136
- Sp140: ISO from CTD PMID:25380136
- Sparc: ISO from CTD PMID:18615449; ISO PMID:18615449; ISO PMID:8786698
- Spin2c: ISO from CTD PMID:17072980
- Spp1: IDA PMID:16221502
- Spsb4: ISO from CTD PMID:25380136
- Sptan1: ISO from CTD PMID:25380136
- Srd5a1: ISO from CTD PMID:25380136
- Srebf1 (sterol regulatory element binding transcription factor 1): ISO from CTD PMID:25380136
- Srgn: ISO from CTD PMID:25380136
- Sri: ISO from CTD PMID:25380136
- Srr: ISO from CTD PMID:25380136
- St14 (suppression of tumorigenicity 14 (colon carcinoma)): ISO from CTD PMID:25380136
- Stac3: ISO from CTD PMID:25380136
- Stard13: ISO from CTD PMID:25380136
- Stat3: treatment, ISO PMID:30346985
- Stat5a: treatment, ISO PMID:30346985
- Stau2: ISO from CTD PMID:25380136
- Steap4: ISO from CTD PMID:25380136
- Stk10: ISO from CTD PMID:25380136
- Sult1e1: ISO from CTD PMID:17072980
- Sult2a1: ISO from CTD PMID:17072980
- Synrg: ISO from CTD PMID:25380136
- Tagln2 (transgelin 2): ISO from CTD PMID:25380136
- Tap2: ISO from CTD PMID:25380136
- Tax1bp3 (Tax1 (human T cell leukemia virus type I) binding protein 3): ISO from CTD PMID:25380136
- Tbc1d9: ISO from CTD PMID:25380136
- Tcf20: ISO from CTD PMID:25380136
- Tcf4: ISO from CTD PMID:25380136
- Tert: ISO PMID:20353272
- Tes: ISO from CTD PMID:25380136
- Tfec: ISO from CTD PMID:25380136
- Tfpi2: ISO from CTD PMID:25380136
- Tgfb1: IEP PMID:28465467; ISO from CTD PMID:12586293; ISO PMID:16009107 | onset, ISO PMID:30243650 | treatment, IEP PMID:27528511; IEP PMID:28390311; ISO PMID:30092114
- Tgfb3: ISO from CTD PMID:25380136
- Tgfbr1: IMP PMID:15723089; ISO PMID:16009107
- Tgfbr2: ISO from CTD PMID:15942678; ISO PMID:16627068 | treatment, ISO PMID:30346985
- Th: ISO PMID:18457899
- Thbd: ISO PMID:21112949; ISO from CTD PMID:25380136
- Thpo: ISO PMID:9794189
- Thyn1: ISO from CTD PMID:25380136
- Tial1: ISO from CTD PMID:25380136
- Timp1: ISO from CTD PMID:16507762; ISO PMID:8707259
- Timp2: ISO from CTD PMID:25380136
- Tkfc: ISO from CTD PMID:25380136
- Tlr2 (toll-like receptor 2): treatment, IEP PMID:27601294; ISO PMID:22683883
- Tlr3 (toll-like receptor 3): IMP PMID:27178735
- Tlr4: ISO from CTD PMID:25380136 | treatment, IEP PMID:27601294; ISO PMID:22683883
- Tm6sf1: ISO from CTD PMID:25380136
- Tmbim1: ISO from CTD PMID:25380136
- Tmem106a: ISO from CTD PMID:25380136
- Tmem165: ISO from CTD PMID:25380136
- Tmem178: EXP from CTD PMID:25380136
- Tmem184b: ISO from CTD PMID:25380136
- Tmem43 (transmembrane protein 43): ISO from CTD PMID:25380136
- Tmem65: ISO from CTD PMID:25380136
- Tmsb10: ISO from CTD PMID:25380136
- Tnf: IEP PMID:28465467; ISO from CTD PMID:16085334 | treatment, ISO PMID:24383550
- Tnfaip8: ISO from CTD PMID:25380136
- Tnfrsf12a: ISO from CTD PMID:25380136
- Tor4a: ISO from CTD PMID:25380136
- Tpm1: ISO from CTD PMID:25380136
- Tpm3: ISO from CTD PMID:25380136
- Tpm4: ISO from CTD PMID:25380136
- Trafd1: ISO from CTD PMID:25380136
- Trak2: ISO from CTD PMID:25380136
- Trf (transferrin): EXP from CTD PMID:15650968; ISO PMID:22464783
- Trib3: ISO from CTD PMID:25380136
- Trim24: ISO from CTD PMID:25380136
- Trim59: ISO from CTD PMID:25380136
- Trpv1: ISO from CTD PMID:17043671
- Tsc22d1: ISO from CTD PMID:25380136
- Tspan8: ISO from CTD PMID:25380136
- Tspo (translocator protein): ISO from CTD PMID:25380136
- Tstd3: EXP from CTD PMID:25380136
- Ttc36: ISO from CTD PMID:25380136
- Tubb6: ISO from CTD PMID:25380136
- Tusc3 (tumor suppressor candidate 3): ISO from CTD PMID:25380136
- Tyrobp: ISO from CTD PMID:25380136
- U2surp: ISO from CTD PMID:25380136
- Ubd (ubiquitin D): ISO from CTD PMID:25380136
- Ugcg: ISO from CTD PMID:25380136
- Unc5cl: ISO from CTD PMID:25380136
- Unc93b1: ISO from CTD PMID:25380136
- Vasp: ISO from CTD PMID:25380136
- Vav1: ISO from CTD PMID:25380136
- Vegfa: ISO from CTD PMID:18416461
- Vim: ISO from CTD PMID:25380136; ISO PMID:29323718
- Vipr1: ISO from CTD PMID:25380136
- Vopp1: ISO from CTD PMID:25380136
- Vsir: ISO from CTD PMID:25380136
- Vwf: ISO from CTD PMID:28527913; ISO PMID:7531171
- Wfdc2: ISO from CTD PMID:25380136
- Wfdc21: EXP from CTD PMID:25380136
- Wipf1: ISO from CTD PMID:25380136
- Wls: ISO from CTD PMID:25380136
- Xpnpep2: ISO from CTD PMID:25380136
- Xtbd1: ISO from CTD PMID:25380136
- Ybx1: ISO from CTD PMID:16012952
- Ypel3: ISO from CTD PMID:25380136
- Ywhag: ISO from CTD PMID:25380136
- Ywhaz: ISO from CTD PMID:25380136
- Zbtb4: ISO from CTD PMID:25380136
- Zdhhc13: ISO from CTD PMID:25380136
- Zdhhc2: ISO from CTD PMID:25380136
- Zeb2: ISO from CTD PMID:25380136
- Zfp37 (zinc finger protein 37): ISO from CTD PMID:25380136
- Zfyve16: ISO from CTD PMID:25380136
